Organism: Canis lupus familiaris
Source: Gene Ontology annotations
Aspect: molecular function
Evidence codes: IEA electronic annotation

Genes annotated directly (2):
- AGTR1: enables, IEA
- ACE (angiotensin I converting enzyme): enables, IEA

GO term: bradykinin receptor binding
Binding to a bradykinin receptor.
Identifier: GO:0031711
Parent terms: is a G protein-coupled receptor binding
